# cellular response to arachidonate

Organism: Bos taurus
Source: Gene Ontology annotations
Aspect: biological process
Evidence codes: IEA electronic annotation

Any process that results in a change in state or activity of a cell (in terms of movement, secretion, enzyme production, gene expression, etc.) as a result of an arachidonic acid stimulus.

Genes annotated directly (2):
- KCNK10 (potassium two pore domain channel subfamily K member 10): involved in, IEA
- KCNK4 (potassium two pore domain channel subfamily K member 4): involved in, IEA

Identifier: GO:1904551
Synonyms: cellular response to arachidonic acid
Parent terms: is a cellular response to fatty acid; is a response to arachidonate
